Organism: Homo sapiens
Source: Enrichr library BioPlex 2017
Set type: proteins that physically interact with the named protein or belong to its complex
Resource: http://bioplex.hms.harvard.edu/

Genes (20):
- AKT3 (AKT serine/threonine kinase 3)
- CIRBP (cold inducible RNA binding protein)
- DDX23 (DEAD-box helicase 23)
- DNAJC12 (DnaJ heat shock protein family (Hsp40) member C12)
- ENAH (ENAH actin regulator)
- ILF2 (interleukin enhancer binding factor 2)
- KIRREL1 (kirre like nephrin family adhesion molecule 1)
- LEF1 (lymphoid enhancer binding factor 1)
- LYPD4 (LY6/PLAUR domain containing 4)
- MADD (MAP kinase activating death domain)
- MRPL38 (mitochondrial ribosomal protein L38)
- N4BP2L2 (NEDD4 binding protein 2 like 2)
- PPP1R1A (protein phosphatase 1 regulatory inhibitor subunit 1A)
- SEC23IP (SEC23 interacting protein)
- SOST (sclerostin)
- TAFA3 (TAFA chemokine like family member 3)
- TCF7L2 (transcription factor 7 like 2)
- TFCP2 (transcription factor CP2)
- UBP1 (upstream binding protein 1)
- ZFC3H1 (zinc finger C3H1-type containing)

Gene list: PRMT6
